# UGGGGGA

Organism: Homo sapiens
Source: miEAA, miRBase Seed family mature

microRNAs (2):
hsa-miR-1275, hsa-miR-4665-5p
